Disease: inner ear disease
Species: Homo sapiens
Database: Alliance of Genome Resources disease annotations
Description: An auditory system disease that is located in the part of the ear that contains organs of the senses of hearing and equilibrium.
Identifier: DOID:2952
Synonyms: inner ear diseases; Labyrinth Disease; labyrinth diseases; labyrinthine disease
Parent terms: is a auditory system disease
Child terms with annotated genes: sensorineural hearing loss (307); otosclerosis (7); vestibular disease (14); otitis interna (1); cochlear disease (5)
Further genes annotated only to more specific terms: 320
Evidence codes: IDA direct assay; IEA electronic annotation

Associated genes (2):
- CENPB (centromere protein B): implicated, IDA PMID:18520322
- TRMU (tRNA mitochondrial 2-thiouridylase): implicated via orthology, IEA based on trmu (Dre)
